Gene set: PMC9289541-Table 7.xlsx-P1 up-Supplementary Table 7 Differentially Expressed Genes Between HB Tumor Subpopulations
Species: Homo sapiens
Database: Enrichr library Rummagene signatures
Study: PMC9289541
Set type: gene sets mined from supplementary tables of open-access papers
Resource: https://rummagene.com/

Labelled up (265):
AADAC, ABCB11, ABCC9, ABLIM3, ACAT1, ACOT12, ACOX2, ACSL1, ACSM2A, ACSM2B, ACSS2, ADGRV1, ADH1A, ADH1B, ADH1C, ADH4, AFM, AGXT, AGXT2, AKR1C1, AKR1C2, AKR1C3, AKR1C4, AKR1D1, ALB,
ALDH1L1, ALDH2, ALDOB, ALPK2, AMBP, AMDHD1, ANGPTL1, ANXA10, AOX1, APCS, APOA1, APOA2, APOA5, APOC1, APOC2, APOC3, APOH, ARG1, ASL, ASPDH, ASS1, AZGP1, C1R, C1S, C6,
C8B, C8G, C9, CAPN3, CCDC148, CCDC196, CD302, CDA, CDHR5, CDO1, CES1, CES1P1, CFB, CFH, CFHR1, CFHR2, CFHR3, CFHR4, CHRDL2, CLU, CNGA1, CPT1A, CRP, CTH, CYB5A,
CYP1A1, CYP2B6, CYP2C18, CYP2C19, CYP2C9, CYP2D6, CYP2D7, CYP2E1, CYP39A1, CYP3A43, CYP3A5, CYP4A11, CYP4A22, CYP4F3, DAO, DCPS, DHRS3, DUSP10, ECM2, EFNA1, EGFR, ELF3, ELP1, ENHO, EPHX1,
ERRFI1, ETNK2, F11R, F9, FABP1, FBP1, FDPS, FETUB, FGA, FGB, FGG, FH, FMO1, FMO3, FMO5, FTL, G6PC1, GABARAPL1, GABARAPL3, GC, GDA, GLS2, GLT1D1, GLYAT, GNMT,
GPD1, GPLD1, GPT, GSTA1, GSTA2, GSTA3, GSTA5, GYS2, H2BC18, HABP2, HAL, HGFAC, HJV, HMGCS2, HP, HPD, HPR, HPX, HR, HRG, HSD17B14, HSD17B6, IFITM2, IFITM3, IGFBP1,
IGFBP4, IL6R, IP6K3, ITIH1, ITIH4, KCNJ8, KLF11, KLKB1, KMO, KNG1, LBP, LDHD, LEFTY1, LRTOMT, MAT1A, MBL2, MFAP3L, MGST1, MOSPD1, MPC1, MTARC2, MYOM1, MYRIP, NAGS, NOL3,
NR1H4, NR1I3, NTHL1, NUPR1, OAT, ORM1, ORM2, P4HA1, PCK1, PCOLCE, PDIA5, PFKFB1, PGBD5, PGLYRP2, PHYH, PLA2G1B, PLA2G2A, PLIN5, PON1, PON3, PPARGC1A, PPP1R1C, PPP1R3C, PPP1R3G, PRX,
PSD3, QDPR, RAB3B, RAB3C, RANBP3L, RAPH1, RBP4, RCL1, RDH16, RETREG1, RGN, RNF152, RORA, RTP3, SAA4, SCN9A, SDC4, SDS, SELP, SERPINC1, SLC10A1, SLC11A1, SLC16A4, SLC17A4, SLC1A2,
SLC22A1, SLC25A25, SLC2A12, SLC30A10, SLC6A1, SLCO1B1, SLCO1B3, SLCO1B7, SNORC, SPEG, SPP2, STAG3, SULT2A1, SYBU, TAT, TGFBR3L, THRSP, TM6SF2, TMEM140, TNFSF10, TNFSF14, TOMT, TPSAB1, TPSB2, TRIM55,
TRPM8, TTC36, TTC39C, TTR, UBAP1L, UGT2B10, UGT2B11, UGT2B15, UGT2B17, UGT2B28, UGT2B4, UGT2B7, UPP2, WFDC2, XDH
